Organism: Saccharomyces cerevisiae
Source: YeastEnrichr library GO Biological Process 2018
Set type: genes annotated to a Gene Ontology biological process

Genes (62):
- ACA1 (Aca1p)
- ARP4 (Arp4p)
- ARP7 (Arp7p)
- ARP9 (Arp9p)
- BUD27 (prefoldin-like protein)
- BUR2 (Bur2p)
- BUR6 (negative cofactor 2 transcription regulator complex subunit BUR6)
- CAF120 (Caf120p)
- CAF4 (Caf4p)
- CCL1 (TFIIH complex kinase subunit CCL1)
- CDC36 (CCR4-NOT core subunit CDC36)
- CDC39 (CCR4-NOT core subunit CDC39)
- CRZ1 (DNA-binding transcription factor CRZ1)
- CUP2 (Cup2p)
- EMI1 (Emi1p)
- EMI2 (putative glucokinase)
- ERT1 (Ert1p)
- ESS1 (peptidylprolyl isomerase ESS1)
- FAP1 (Fap1p)
- FUN19 (Fun19p)
- GSM1 (Zn(II)2Cys6 transcription factor GSM1)
- GTR2 (Gtr2p)
- HCM1 (Hcm1p)
- HOT1 (Hot1p)
- IKI3 (Elongator subunit IKI3)
- INO2 (Ino2p)
- INO4 (Ino4p)
- IZH2 (PAQR-type receptor)
- LEU3 (leucine-responsive transcriptional regulator LEU3)
- MOT1 (DNA-binding ATPase)
- MSN2 (stress-responsive transcriptional activator MSN2)
- MSN4 (stress-responsive transcriptional activator MSN4)
- NOT3 (CCR4-NOT core subunit NOT3)
- PHO2 (Pho2p)
- PHO4 (phosphate-sensing transcription factor PHO4)
- RAD23 (Rad23p)
- RCO1 (Rco1p)
- REB1 (DNA-binding protein REB1)
- ROX1 (Rox1p)
- ROX3 (Rox3p)
- RPA12 (DNA-directed RNA polymerase I core subunit RPA12)
- RPH1 (Rph1p)
- RPI1 (Rpi1p)
- RVB1 (RuvB family ATP-dependent DNA helicase pontin)
- RVB2 (RuvB family ATP-dependent DNA helicase reptin)
- SFP1 (zinc-coordinating transcription factor SFP1)
- SPP41 (Spp41p)
- SPT2 (Spt2p)
- SPT3 (transcriptional regulator SPT3)
- SPT5 (transcription elongation factor SPT5)
- SPT6 (chromatin-remodeling histone chaperone SPT6)
- SPT7 (SAGA histone acetyltransferase complex subunit SPT7)
- SSL1 (TFIIH/NER complex subunit SSL1)
- SSL2 (TFIIH/NER complex ATPase/helicase subunit SSL2)
- TAF1 (histone acetyltransferase)
- TAF13 (Taf13p)
- TAF2 (transcription initiation factor TFIID subunit TAF2)
- TAF4 (Taf4p)
- TAF7 (TATA-binding protein-associated factor TAF7)
- TAF9 (chromatin modification protein)
- TOA2 (transcription initiation factor IIA subunit gamma)
- URC2 (Urc2p)

Gene list: NUP120
